Organism: Homo sapiens
Source: DGIdb

Targets (6):
- CYP3A4 (cytochrome P450 family 3 subfamily A member 4): DTC
- OPRK1 (opioid receptor kappa 1): agonist; ChEMBL, DTC, GuideToPharmacology, TEND, TTD, TdgClinicalTrial
- CYP1A2 (cytochrome P450 family 1 subfamily A member 2): DTC
- OPRD1 (opioid receptor delta 1): agonist; ChEMBL, GuideToPharmacology, TEND, TdgClinicalTrial
- CYP2D6 (cytochrome P450 family 2 subfamily D member 6 (gene/pseudogene)): DTC
- OPRM1 (opioid receptor mu 1): agonist; ChEMBL, GuideToPharmacology, TEND, TdgClinicalTrial

Compound: NALBUPHINE HYDROCHLORIDE
